Macrophage, Brain, Pituitary neuroendocrine tumor
Homo sapiens, CellMarker 2.0

Cell Ontology: CL:0000235
Papers: Single-cell transcriptome and genome analyses of pituitary neuroendocrine tumors. Neuro-oncology 2021 (PMID 33908609)
Tissue: Brain
Condition: Pituitary neuroendocrine tumor

Marker genes (2):
- PTPRC (protein tyrosine phosphatase receptor type C): experiment (PMID 33908609)
- CSF1R (colony stimulating factor 1 receptor): experiment (PMID 33908609)
